Organism: Caenorhabditis elegans
Source: WormCat

Genes (92):
fau-1 rpl-8 rpl-24 rps-23 rpl-29 rpl-39 rpl-7 rps-24 rpl-9 rplp-0 rps-9 rps-11 rpl-17 rrn-4.2 rpl-13A rps-10 rps-21 rps-4 rpl-10L rplp-2.2 nol-56 rps-7 rrn-1.1 rps-13 rpl-36A
rps-15A rrn-3.1 rnp-7 rrn-4.16 rps-28 rpl-34 rps-17 rpl-35A rps-2 rpl-22 rpl-41.1 rpl-32 rpl-15 rpl-14 rpl-18A rpl-19 rpl-21 rpl-28 rrn-2.1 rrn-4.12 rps-15 rps-8 rpsa-1 rps-25 rpl-6
rpl-35 rpl-12 rpl-37.2 rpl-18 rpl-26 rpl-23A.1 rpl-36 rpl-11.1 rps-29 rps-6 rps-18 rps-16 rps-3A rpl-10a rrn-1.2 rpl-23A.2 rpl-31 rpl-13 rpl-27 rps-19 rps-3 rps-12 rpl-4 rpl-11.2 rps-26
rps-14 rrsr-1 Y73B3A.18 rpl-37A rplp-1 rps-27 rpl-41.2 rpl-7A rpl-38 rsl-24D1 rps-5 rpoa-12 rpl-3 rpl-23 rps-20 rpl-30 rpl-5

Category: Ribosome: subunit
